Organism: Homo sapiens
Source: miEAA, miRPathDB GO Cellular component mature

microRNAs (23):
- hsa-let-7a-5p
- hsa-let-7b-5p
- hsa-miR-107
- hsa-miR-126-5p
- hsa-miR-148a-3p
- hsa-miR-148b-3p
- hsa-miR-152-3p
- hsa-miR-16-5p
- hsa-miR-187-5p
- hsa-miR-19a-3p
- hsa-miR-218-5p
- hsa-miR-23a-3p
- hsa-miR-34c-3p
- hsa-miR-4795-3p
- hsa-miR-484
- hsa-miR-548e-5p
- hsa-miR-548v
- hsa-miR-605-3p
- hsa-miR-652-3p
- hsa-miR-877-5p
- hsa-miR-92a-2-5p
- hsa-miR-92a-3p
- hsa-miR-99a-5p

microRNA set: P-body
